cellular response to UV-B
Arabidopsis thaliana, Gene Ontology annotations

Any process that results in a change in state or activity of a cell (in terms of movement, secretion, enzyme production, gene expression, etc.) as a result of a UV-B radiation stimulus. UV-B radiation (UV-B light) spans the wavelengths 280 to 315 nm.

Identifier: GO:0071493
Synonyms: cellular response to medium wave ultraviolet light stimulus; cellular response to medium wave ultraviolet radiation stimulus; cellular response to UV-B light stimulus; cellular response to UV-B radiation stimulus; cellular response to UVB light stimulus; cellular response to UVB radiation stimulus
Parent terms: is a response to UV-B; is a cellular response to UV
Aspect: biological process
Evidence codes: IBA biological aspect of ancestor; IEA electronic annotation; IEP expression pattern; IMP mutant phenotype

Genes annotated directly (7):
- SAC52 (Ribosomal protein L16p/L10e family protein): acts upstream of or within, IMP PMID:20516338
- AT4G34280 (transducin family protein / WD-40 repeat family protein): acts upstream of or within, IMP PMID:25193399 | involved in, IEA; IBA
- CSD2 (copper/zinc superoxide dismutase 2): involved in, IEP PMID:9765550
- AT2G22960 (alpha/beta-Hydrolases superfamily protein): acts upstream of or within, IMP PMID:27545969
- AT2G42690 (alpha/beta-Hydrolases superfamily protein): involved in, IEP PMID:15181214
- CSD3 (copper/zinc superoxide dismutase 3): involved in, IEP PMID:9765550; IEA
- CSD1 (copper/zinc superoxide dismutase 1): involved in, IEP PMID:9765550; IEA
